rRNA metabolic process
Bos taurus, Gene Ontology annotations

The chemical reactions and pathways involving rRNA, ribosomal RNA, a structural constituent of ribosomes.

Identifier: GO:0016072
Synonyms: rRNA metabolism
Parent terms: is a RNA metabolic process
Child terms with annotated genes: rRNA processing (176); rRNA transcription (10); rRNA catabolic process (12)
Aspect: biological process
Evidence codes: IEA electronic annotation; ISS sequence or structural similarity

Genes annotated directly (2):
- MYC (MYC proto-oncogene, bHLH transcription factor): acts upstream of, ISS
- NAT10 (N-acetyltransferase 10): involved in, IEA

Further genes annotated to more specific terms (192):
NSUN5, SNU13, NOL11, UTP18, REXO5, EXOSC3, RPP40, URB1, UTP3, RIOK1, TRMT112, PAK1IP1, UTP15, POP4, MPHOSPH10, WDR3, RPS13, SPOUT1, DDX1, TRIR, MTREX, UTP11, LAS1L, NSUN4, F1N7A3,
PIH1D1, PPAN, SDE2, ERI3, DIS3L, REXO1, RPL7, UTP14A, RIOK2, E1BHA5, ZCCHC4, RRP1B, TFB1M, SLFN14, PWP1, RRP36, NSA2, DDX54, MARS1, METTL5, TFB2M, REXO4, FTSJ3, NHP2, E1BGR6,
RPL35, GTF3C1, BUD23, RNF10, WDR74, FCF1, GTF3C2, RRP1, EBNA1BP2, DDX47, F1MUM6, MTERF4, NOP2, A0A3Q1LKR0, FBLL1, MAK16, RPS27L, EXOSC9, MRM1, HEATR1, DIMT1, BMS1, SBDS, FBL, KRI1,
TSR1, ESF1, RPF1, DDX27, WDR55, NOC4L, PIH1D2, GEMIN4, IMP4, A0A3Q1LS99, UTP6, A0A3Q1MP79, RRP9, RRP8, UTP4, RCL1, WDR18, RPS7, SRFBP1, DIS3, POP1, RPUSD1, NOL10, WDR36, EXOSC8,
RIOK3, C1D, RPS28, E1B7A8, RPUSD3, A0A3Q1MB96, RPS19, RPS27, A0A3Q1LP69, PIN4, SART1, PWP2, WDR12, RPS21, E1BFM3, IMP3, RBFA, LYAR, LOC505600, POLR1A, EXOSC5, POLR1G, ERI1, CAVIN1, LOC785868,
EXOSC2, ERN2, RRS1, YBEY, METTL15, RPS25, E1BAT6, PDCD11, ERI2, WDR43, DROSHA, NOP53, BOP1, SLX9, A0A3Q1LX62, RPL37, DDX52, EIF6, METTL25B, DCAF13, EXOSC10, XRN1, PES1, MRTO4, RPUSD4,
MRM2, UTP23, DDX18, LOC107132243, E1BFX3, UTP25, UTP20, SIRT7, DHX37, RPL27, NGDN, DDX49, HNRNPM, ANG, DDX55, RMRP, EXOSC4, RRP15, BRIX1, MYG1, RPL7A, TBL3, ABT1, RBM34, NOL9,
TSR3, DKC1, PABPC1L, RPF2, FDXACB1, TCOF1, NOB1, A0A3Q1LZ14, MPHOSPH6, RPS15, BYSL, TSR2, ZNHIT3, TAF1B, RPS16, RRP7, EMG1
